PLUMBAGIN
Homo sapiens, DGIdb

Targets (15):
- RELA (RELA proto-oncogene, NF-kB subunit): DTC
- MAPK1 (mitogen-activated protein kinase 1): DTC
- TP53 (tumor protein p53): DTC
- VDR (vitamin D receptor): DTC
- EGFR (epidermal growth factor receptor): DTC
- ALDH1A1 (aldehyde dehydrogenase 1 family member A1): DTC
- POLK (DNA polymerase kappa): DTC
- HPGD (15-hydroxyprostaglandin dehydrogenase): DTC
- KDM4E (lysine demethylase 4E): DTC
- HSD17B10 (hydroxysteroid 17-beta dehydrogenase 10): DTC
- KAT2B (lysine acetyltransferase 2B): inhibitor; GuideToPharmacology
- USP1 (ubiquitin specific peptidase 1): DTC
- MAPT (microtubule associated protein tau): DTC
- ERBB2 (erb-b2 receptor tyrosine kinase 2): DTC
- EP300 (EP300 lysine acetyltransferase): inhibitor; GuideToPharmacology
